glycerol-3-phosphate metabolic process
Sus scrofa, Gene Ontology annotations

The chemical reactions and pathways involving glycerol-3-phosphate, a phosphoric monoester of glycerol.

Identifier: GO:0006072
Synonyms: glycerol-3-phosphate metabolism
Parent terms: is a alditol phosphate metabolic process
Child terms with annotated genes: glycerol-3-phosphate biosynthetic process (4); glycerol-3-phosphate catabolic process (3)
Aspect: biological process
Evidence codes: IBA biological aspect of ancestor; IEA electronic annotation

Genes annotated directly (2):
- GPD2 (glycerol-3-phosphate dehydrogenase 2): involved in, IEA; IBA
- GPD1 (glycerol-3-phosphate dehydrogenase 1): involved in, IEA; IBA

Genes annotated directly: involved in, IEA (4):
A0A287AV28 GK GPAT3 GPD1L

Further genes annotated to more specific terms (3):
A0A287BD08, GK2, GK5
